USP15
Homo sapiens, miEAA, NPInter mature

microRNAs (12):
- hsa-miR-302c-3p
- hsa-miR-128-3p
- hsa-miR-3119
- hsa-miR-664a-3p
- hsa-miR-377-3p
- hsa-miR-144-3p
- hsa-miR-892b
- hsa-miR-1248
- hsa-miR-4263
- hsa-miR-621
- hsa-miR-7-2-3p
- hsa-miR-149-3p
